essential
Homo sapiens, Harmonizome dataset GeneRIF Biological Term Annotations

Set type: biological term
Association: gene-biological term associations from literature-supported statements describing functions of genes
Measurement: association by literature curation

Genes (2492):
MTR, PIAS4, SNAPIN, RPE65, TGM2, CKM, CDH13, WNT3A, PIM1, P2RX1, MBTPS2, TNFSF9, SMTN, ICAM2, PINX1, EAF2, LGR5, PPP1CA, KDM8, LCMT1, FMO3, PDIA3, TRIO, BEST1, ATAD3A,
PSIP1, MDC1, UCP3, TSLP, DBNL, HNRNPL, WWC1, BCL3, CERT1, PDIA2, ACLY, GEMIN6, KITLG, FYN, RIC1, EGR3, F3, FA2H, MTHFR, SFPQ, CALCRL, CRKL, HDAC2, CD177, GIPR,
KRAS, ABL1, SLC10A1, UTP20, MCM3AP, RBPJ, DCBLD2, RXFP2, ITGAV, DBH, CDH15, AHR, MLXIPL, PTGER2, CERS3, S100A7, HSD11B2, STK38L, IFIH1, CXCR4, ALX3, POLR2M, BRF1, BMP1, GZMH,
CYP17A1, ADAM17, DNAJB11, PRDM1, RARA, WDR5, SERPINB5, IL27RA, ADAM10, UBE2S, MYH11, ATP2C1, SGK3, LTBP3, CHMP4C, CTF1, BCR, LMOD3, CEP152, CYP4F2, CDC6, PEAK1, AURKA, HAMP, GFI1B,
CUBN, LIMS1, MIR155, CLN3, ANXA11, TLR2, DNM1, ANO6, PRDX4, P2RY1, SPTAN1, CDKN1B, CDH2, SLC4A1, CYP11A1, USP39, CIDEA, IST1, MAPK12, F11R, HMGA2, IL6ST, TNRC6A, NPY, APOH,
PMP22, ADAMTS18, DMD, RBM8A, ZNF703, PLA2G6, CX3CR1, BMX, TGFB3, PRMT5, CDK5R2, PPP2R1A, RAB6A, DNAJC2, SQSTM1, TXNIP, IFI16, EPB41, METAP2, S1PR3, CTNNB1, BTNL8, FOSL1, RBM3, SIRPA,
GPX4, GEMIN7, RAP1A, CDK4, HSPA1A, TYROBP, SIN3B, MAP2K1, ITGA2B, CX3CL1, XPC, CASP3, SNX27, NEXMIF, MADCAM1, IAPP, GBF1, TNFRSF9, KCNK3, IGHMBP2, SHBG, GIT1, KIF20A, GOSR2, CDX2,
BCL2L11, SNX2, SLC3A2, GAB2, UBE2I, MAP1LC3B, TP73, CCN6, SMURF1, RIPK1, RAB27A, RAPGEF4, CRP, HSPA9, PITPNM1, THAP1, PARP1, KAT6A, DEFB4A, CKS1BP7, SARS1, ZYX, RAD9A, NCF2, EGF,
MCM7, TNFRSF1B, ODAM, PKN2, DUOXA2, TCERG1, POC1B, JMJD6, ATP1A2, EIF3E, KMT5A, NCR2, ATG5, GNRHR, SLC26A5, CCL8, NR3C1, SPOP, PRPF19, DDB1, PPP2R2B, PEBP1, RASSF8, BLNK, KMT2D,
PXN, WNT1, SLC9A1, TXN, TNFRSF11A, FERMT3, ETM2, ERN1, RTCB, SYNE1, KIF15, GABARAP, SLC7A10, PPP3R1, RHOJ, NPM1, PLEKHA3, SELE, PRKCA, RINT1, CYP19A1, MIF, OCLN, ITGB6, GCC1,
CYP2E1, NUAK1, BMP4, F7, BDKRB2, IK, EMG1, TRIM33, IDH1, RASSF2, DOCK8, DOCK1, PDCD6IP, ANAPC1, RASA1, YWHAZ, TFPI, FOXO3, NCR3, TBL1X, DFFA, SIRT1, ELOVL1, KCNJ11, LHX2,
ORC6, FES, FOLH1, NFIA, DDX11, FAS, TRIM22, HRAS, NOXA1, MED12, MLKL, MACROH2A1, MBL2, ETV5, RAMAC, DAB2, ASRGL1, DBI, SON, TRIM56, BUB1, MDM4, CAV1, MYD88, DVL2,
STAT6, WDR3, OIP5, FBXL20, EGFR, DRD3, PCNT, PRKCH, PPM1A, RPA1, ALDH2, RUNX1, SSTR5, NPHS2, SPIB, ABO, RNF187, FLT4, FGF7, UXT, PCBP2, BAP1, BIN1, GPR55, GTF2I,
PDLIM2, RAPSN, SRP14, ZMAT3, MT-CO2, CMA1, IGF1, SPI1, KNL1, STK38, SMOC1, TLR8, ALPL, STAT3, IL2, UBASH3A, STAT2, EDNRB, ATP1A1, FBXL22, GLI2, AGAP3, RHOU, P2RY2, TBX1,
EZR, STAB1, NOS3, CEBPA, SCRIB, SPIN2A, GBP1, ARHGDIA, FBN2, ALK, ZBP1, RNLS, ACE, LPA, SP3, PEG10, LAPTM4B, MSMB, ADRM1, KAT5, IQGAP1, MIR17, GATA1, TRPV5, BTG2,
NAGPA, MAP2, PEX19, PIK3CB, PLAT, PLIN3, RELN, SLC10A2, AGO2, KLRC2, CDCP1, RND3, PROS1, FAM3B, BRD4, ADRA2B, ELOC, CD1A, AGT, MALT1, SEPTIN2, PRMT1, F2, MRPL58, ETS1,
SOD3, RRN3, PDXK, SGIP1, PFKFB2, CXCR1, HLA-DQB1, TLR4, RAB9A, ORAI1, VHL, MIXL1, MICA, SNAI2, PLRG1, DPYSL2, CD40LG, GRM1, CDC25C, OXA1L, PTPN12, DDIT3, UVRAG, VAV1, USO1,
IPO5, PSMD10, TNFAIP6, NRF1, BACH2, TP53INP2, FKBP4, SLC2A5, PDCD4, INSR, IKBKG, SP7, TRMT10C, CASP1, SLX4, LSG1, DDX39A, TNFSF4, JUND, MST1R, SLC28A3, NODAL, TLN1, VIM, STING1,
VDR, YBX1, DNMT3L, ATG7, KISS1R, CDC5L, SERAC1, INSL3, RAD51, NR5A1, UBE2B, CENPF, MIR21, SENP1, EIF5, ZC3H12A, CDH5, LTB4R, B2M, GPI, KIF1A, XRCC1, TAPBP, VEGFD, MKI67,
SLBP, CLIP1, NEAT1, SPP1, SLC45A3, SSB, ATF5, TLR3, RSPO2, CDK1, SF3A2, CEP63, TELO2, ARHGEF17, CORIN, KIF11, AHSG, GADD45A, SOX2, IRS2, AR, LMO4, ARHGEF25, PCSK7, MT2A,
GRB7, ABCC6, PON1, HSD3B2, GLS, NOX1, GGH, DHX36, NHEJ1, LGALS8, IL3RA, MMP3, MAP4, FGFR1, AKAP5, RETN, ACHE, HMGA1, SET, ACKR2, ITGA6, NOL7, BSCL2, EAF1, SFTPC,
PER1, ERCC6L, TFAP2A, ELK1, HBEGF, SALL1, SLC48A1, PFKFB3, GNA15, U2AF1, MYBL2, RAF1, TLR9, CTCF, VPS29, APOBEC1, CP, FTO, NLRC5, ITPR1, CRYAB, VEGFC, IPMK, PIK3R1, POLR3B,
BCL6, POGZ, SPEN, H2AZ1, NIPAL4, ITGA4, TRIM14, ANTXR1, GTF2E1, VCAM1, ACAT1, RAI1, TNFAIP3, SLC25A5, CRTC2, MAPK3, PTK2B, TGFB1, LOX, GTF2E2, MMP1, VDAC1, LTA, GZMM, FLG,
ADORA2B, PAK6, NOP58, PPARG, DRD1, GATA2, CA1, IL16, MAPK1, HOXA1, USH1C, LMNB2, NFATC2, MARCKS, ZBTB17, CPE, CD9, ETV6, CRNKL1, SHH, RNF7, MR1, ESM1, PLA2G4A, LCT,
PRCP, CNR1, GLI3, MT1A, FRG1, PKD2, PCYT1B, GGNBP2, SPRY1, CSNK2A1, TFRC, COPA, FNTB, CDK2, STARD13, CAV3, H3-5, ARG1, APOBEC3F, PLD2, RUNX3, RICTOR, RPL11, NOS1, FLT3,
CYP27A1, INS, CENPI, TRAK1, BDNF, FEZ1, CILK1, GHRH, PPP2R5D, TRPC6, MLST8, STK3, GLI1, LTB4R2, LAMA2, NEU1, NGFR, DKK1, KHSRP, FADS2, ADRB3, CCL15, ACVR1B, FOXC2, FOXL2,
PRKCB, MTSS1, NR1H3, CBX8, ERCC6, NUP62, C5, RPS6KA5, BLMH, NOS2, APBA2, NONO, TIMP2, LPCAT1, NPR1, REN, CDH1, BCL11A, KLF6, CNTRL, LTBP2, SUV39H1, VCP, UNG, SGK1,
CXCL13, JUNB, ABCC8, ACKR3, HLA-A, MSH6, SMPD2, B4GALNT3, RB1CC1, IGF1R, L1CAM, FGFR2, BCL2, DANCR, CCNT1, USP8, MORC2, SCGB1A1, PAWR, OTX2, IL1R1, ERBB2, LRP6, CARD10, TAOK1,
DIABLO, RECQL4, SLC7A1, WNK4, CCL4, GC, PNPLA2, VPS37A, ESRRB, PELP1, IRF1, HSPD1, PHF10, KEAP1, ITCH, ING4, DNM2, IDH3A, TBX2, SRPK2, SOCS1, SMAD7, MYH7, TAL1, TPP1,
TOP1, NEDD8, PLA2G7, GPSM2, COL6A2, STX4, MC4R, GJA1, LAMA3, TAOK2, KDM5A, EZH2, GEMIN8, PCSK5, KPNA2, NFATC4, IL1RAP, ATP7B, HSPG2, ATP6V0C, CTSL, ITGB3, GUCA2B, GSK3B, GRHL2,
RCC1, NRDC, LINGO1, NR2E3, GABRR2, SCN8A, NEWENTRY, FARS2, GTF2F1, AKT1, ARFRP1, FSCN1, CNR2, PRKN, STK24, RRM1, KIRREL2, HNRNPD, IL1RN, NCK2, PDGFB, VWF, FGFR3, PCM1, UHRF1,
MTNR1B, KRIT1, F12, HSPB1, BTRC, LYN, CDC45, CGB3, SCG3, ROBO4, PTP4A1, SF3A1, LMNA, PKD1, CERK, MUC8, TET1, STAT5B, CAPN1, KCNJ1, ADORA2A, MAPK8, EXOC4, CTSB, EEF2K,
KIF4A, CD4, GBA1, RNF212, LBP, PITX2, SF1, RAB7B, ABCG2, PPIA, LDB3, ESR2, NEDD4L, CYP2C8, CXCL1, SUPT5H, DBF4, FANCC, HDLBP, PDGFRA, CD28, RAN, HDAC4, RCC2, LEP,
MAL2, NFKB2, ID3, ATP5IF1, RHOA, IRS1, LCMT2, TNS4, RASGRF1, DPP4, KREMEN1, ACTN4, LAMP2, MET, ENG, IFNA1, CYP2J2, MX1, AMELX, DGCR8, AGER, COG2, ACSL6, ETV4, NCOA1,
MEX3C, MMP14, FKRP, BHLHA9, ABCC2, FGF4, VPS26A, DOK1, TAB2, TRPA1, F5, MAP3K8, CD34, BLVRA, IRF7, AFP, ZIC3, ARHGAP33, TERT, DYNC2I2, F2R, PIN1, LRRTM3, EP400, GSTP1,
LAMP1, PICALM, SUGT1, SGPL1, MCL1, NOD2, SPRY2, CDK9, NCDN, NFE2L2, ZEB2, IGFBP1, ARAP3, PIBF1, CHEK2P2, NDUFA9, DCAF1, PLA2G2A, GP6, CKB, PLCG1, HAND2, RGMA, TAF1B, UBQLN4,
CST3, SYK, NR2C2, XRCC3, NR1H4, SOX5, MAPK4, RENBP, FCGR2A, ADSS2, MYH10, PES1, SETD6, HCLS1, RAP1B, ETS2, IGFBP3, UMOD, RFX6, HCFC1, TWIST1, URI1, CDK20, EIF4G2, EPCAM,
PHF5A, DCAF7, DOCK7, UBN1, PALS1, SOX6, SOX10, DYNLL1, MAP2K2, SLC6A3, ASF1A, CBX5, SRPK1, MIR199A1, EPS15, USP22, UNC13D, GSTO1, SIAH1, SLC27A2, ASNS, NMI, HSPA4, CPOX, RIGI,
PYCARD, KIF23, CTR9, CCND3, KNG1, NPPB, TMEM109, FCGR3A, MT3, GTF2H4, KL, TACC3, TICRR, RAB11A, RPS3, MIR205, FYCO1, SENP5, SMDT1, RHEBP1, NCOA3, SERPINA1, RPL5, SFTPA1, HK2,
CCL3, PIGR, PSEN2, CAPNS1, LPAR1, COL1A2, PDCD2, BSG, DHX9, HTRA2, TXNRD1, CDCA2, SRRT, CCT7, HLA-B, ASXL1, TGFBR2, CACNA1E, ZFP42, PARG, PRKCZ, PI4KB, RASGRP1, KAT2B, MID1,
CARM1, FOXM1, EPAS1, ATF4, EXOC1, F2RL1, CTBP2, JAG1, THBD, NR4A1, CABIN1, NRG1, KAT8, SNX10, RPS6KA3, NLRP6, IL15, EMD, CCDC39, HPSE, CAVIN1, SMAD2, PRDX1, SIK1, H2AX,
TRPM2, SEC31A, GABPA, HOXA9, ANXA2, GPN1, TYMS, STAT1, DSG4, HSP90AA1, EBNA1BP2, SHOX, MEF2C, KIT, CLCN7, PLEKHA8, MYL2, RAB11FIP2, CD99, PSMD14, LEPR, FBXW8, FPR2, CD44, RHOBTB2,
CDC37, MSRA, STAG2, DCLRE1C, NPR2, SLC33A1, NHERF1, TEC, ADAMTS13, PNPLA6, GCKR, MPO, BECN1, WT1, KRT18, CIDEB, VASP, AGTR2, PRNP, RACGAP1, ADD1, CHAF1B, SUB1, LRRC8A, POLB,
TBCA, BOC, ELP3, SCN5A, EIF4G1, IL10, FOXP1, FAAH, ZAP70, PCSK1, HAVCR1, PACS2, CXCL14, H1-4, PTGES, DUSP1, CLC, UCP2, NACC1, MDM2, CENPE, PPP3CA, NDC1, FOS, VTI1B,
APC, CAMKK2, PNRC2, MTOR, WASF3, MYO5A, NEUROG3, APOBEC3A, MMP7, GABARAPL2, TRIP6, ANGPT2, EIF2A, ENPEP, ESRP1, ABCA1, CDC42, EPO, SDC2, JAK3, MECOM, FEV, TRIM5, CYP2R1, SLC5A5,
PNMT, MRS2, CSNK1E, TGIF1, SI, POR, PRC1, GHRL, KLF15, UGDH, EPS8, TNFRSF10A, SYNGAP1, HGS, PIK3CG, SNAP23, TSC1, CDC7, WASL, BANF1, AIP, KCNQ2, NRTN, SLC25A33, SPC25,
HFE, BMAL1, STRA6, COL2A1, CYP1A2, CPAP, EVI5, ZBTB4, CD274, PAPPA, PATL1, CRTC1, CCL5, ABCA12, TOB1, TMED7, NMNAT2, HJV, TFCP2, LCP2, GAB1, RAD51C, USP15, NANOS3, SLC2A8,
PTX3, TIRAP, AAAS, CCNG2, VIPAS39, ZFPM1, ERCC3, ATRIP, FLII, HNF4A, CASR, PBK, PPARA, RPL13A, MAP2K5, HLA-DMB, MON2, BGN, DCD, PHB1, CCN3, SCD, BIRC2, RNF11, BCAP29,
HMGN2, TNK2, PAF1, ALOX12, NFKBIZ, TLR6, PTPA, PTGS2, TP53BP1, NRGN, NAIP, TP53, PAX4, CD3E, UBE2N, INPP4B, HDAC5, BAG3, IRAK4, NF2, RGS2, RPS6KB1, PTGER3, PPIB, CCNE1,
MAPK9, CRBN, PRKG1, OTC, CHKB, NCF1, RUNX1T1, SULF1, SCNN1G, BMI1, CTTN, NF1, HDAC11, POSTN, ILK, SNRPD3, ACBD3, CYGB, HSPA5, HTT, PLAG1, TRIM23, PML, CTBP1, RBL2,
LYPD6, MECP2, RYR2, KATNB1, NIN, EPB41L3, ME1, PIGX, HTATIP2, PDCD10, MCM5, VCL, PTK6, SREBF2, CNKSR1, CCNA2, PRODH, SOCS3, EIF4A3, TRPV6, HTR7, GLO1, HSP90B1, MCOLN1, CAMK4,
TNFRSF8, AGFG1, TRIM25, TBXA2R, IL1B, EPHA2, CENPA, KCNK9, CD80, TRIM21, MMS19, SKP1, ZC3HAV1, NUDT1, SELPLG, PRKACA, TGFA, CBFB, SYNM, SLC16A1, STUB1, SLCO1B1, TMEM214, CASP4, DNAJA3,
ANK2, KCNQ1, NOTUM, PHF1, MAPKAPK5, SREBF1, MASP1, PRSS8, NUP214, S1PR2, YES1, ITGB2, ERG, SULF2, AREG, FGF21, NEK2, INPPL1, MAOA, HIRA, HOOK2, PCDH15, CSNK1A1, FGF10, ASIP,
BAG6, BLM, BSX, DNMT1, CENPK, AKT2, ADORA1, SRP9, MLH1, CDYL, UBR1, KHK, LLGL2, POU5F1, EIF4E2, IER3, SCNN1B, SMN1, PABPC1, RAD21, SLC20A1, GPN3, ANXA7, USP4, IPO7,
DDX5, LINGO4, TP53I3, LPL, TBL1XR1, JAM3, PIK3CA, TAF9B, SLC6A2, ITGB1, BCL10, GNB3, SAT2, GIPC1, RELB, MITF, GDF15, RAD18, ABCE1, KLF8, KCNQ3, IFNA2, CDT1, CHUK, G6PD,
MTDH, CALR, PTPN6, LRP1, TRPV1, GFAP, NSA2, PPP3CB, CACNA1C, TOPORS, CLU, TXLNA, SNX3, C7, TTK, SLC2A1, CBLL1, ZNF24, DPP7, ACTB, TAFAZZIN, UCHL5, SLC6A1, CST5, LRP4,
NANOG, PTH, KCNJ10, DPP6, IL1A, AQP1, ADRB2, IL17C, LCK, AVPR1A, NAP1L1, PGRMC1, TRIB3, DIO3, ABCA7, SF3A3, NAA15, BAG1, WDHD1, DDX28, MT-TI, DSCAM, PRL, PLG, SETDB1,
CASP9, CASP8, RPS13, ELOB, TRPM7, SLC27A4, PKP2, GFRA2, STAT5A, LRRK2, IFNG, CLSTN2, CD160, GOLM1, LIPH, OPRM1, UBE2E3, LHX5, ADRB1, ITGB5, PARN, RPSA, EIF2AK3, TNFRSF13B, PKM,
AURKB, CDK5, OLR1, CLCF1, GABRR1, SP100, TLR1, NDUFS4, MAP9, SLC6A9, HSPA8, IFNB1, TGFB1I1, GLRX2, S1PR1, PTPRC, ZNF395, APLNR, UTS2, NGB, SDC4, CALM1, MAP3K3, DUOX2, BCCIP,
WHRN, RET, CYP2C9, PRF1, PINK1, ATP1A4, DUX4L1, TBC1D20, XBP1, FBN1, NKX3-1, CD151, GH1, KCNN4, IL7, DZIP1, SERPINF1, DAZAP2, ADM, CHRNA7, DYSF, NXNL1, GLIS2, AQP2, KIN,
STOM, ATP7A, APLN, NLGN1, ERCC1, BRIP1, SLC2A4RG, WASF2, MAP3K14, FASN, NEIL1, NES, MIR133B, FSCN2, BST2, CTSD, ANXA5, TPM1, XPO1, TJP1, FH, PAX3, PLD1, PGR, DNASE1L2,
OAS1, NCR1, IL13, SACM1L, P2RX7, HTR3A, PPM1D, CTSW, CCL2, DNAJA2, NFYA, KCNJ5, AKR1B1, FLI1, CD24, MAP1LC3A, ENTPD1, ZW10, ATM, CLDN1, SORT1, LTF, SRA1, MIR210, IFNAR1,
RNF8, LVRN, NOX4, TNFSF13, NFE2, CD36, PDE5A, CREBBP, SCARB1, CEP72, APEX1, PIF1, RASSF5, TNFRSF17, AICDA, BAAT, FUT2, TRPM8, IL6, ITGA9, TBK1, BRD8, THPO, RUNX2, HIF1AN,
HSPA1B, NDUFS8, FADS1, HNRNPK, LINGO2, DNMT3B, SMAD3, DOK2, DAPK1, KSR1, ROBO1, CFH, NTRK2, RAB5A, CCN2, TERC, DICER1, AGO1, CRK, CAPN2, PMEL, PPRC1, SAA1, ATR, NR1I2,
MUC4, PRDX5, CBL, ITGA7, DLK1, RAB1A, SLC4A4, CXCL12, PRKD2, PTGES2, CDO1, CD59, ARNT, MIS18BP1, OTOF, SLC5A6, CHM, TRAF3, FGFR4, ACOT13, LILRB2, GSTK1, CTNND2, ELN, ATN1,
LYAR, TPP2, AKR1B10, FOXQ1, GABRR3, BTBD1, MIR382, SLC19A1, HSD3B1, RHOC, DSPP, CHCHD3, HHAT, LDHC, MCM2, CTSK, STIL, LIG3, OGT, MOS, TNFSF11, CXCL10, CHGA, DSN1, PSMC4,
UCP1, GSTM1, CD3G, LIN9, POLH, IL23A, LAS1L, PRKCE, RAC2, DDX3Y, INSIG1, CLCNKB, GMCL1, SALL4, NAA10, NBN, CHI3L1, LRAT, METTL23, SEC13, ROCK1, LDLR, PIK3C2B, CXCR2, EYA1,
AP2M1, FANCB, NPPA, CEBPE, SLC25A19, CXCR5, SLIRP, IGH, WRN, KIR2DL4, CPT1B, DAXX, C3AR1, CHFR, LEF1, CREB1, BNIP3L, CENPH, MT-TM, SFTPD, PODXL, KMT2A, APTX, RHOBTB3, F10,
S100A11, CLTC, CD38, IDH2, SETD7, MAPK14, SCP2, NEIL2, SIKE1, PDCD1, RDH8, CCM2, ABAT, PCSK9, RRM2, CLASP2, CD79A, CARD11, NEDD1, COL6A3, BOK, LBR, PTN, ST14, LPAR6,
MBD2, KCNMA1, MOB4, MUSK, BCAP31, GSTM3, NR2E1, PRPF40A, DFFB, CEACAM1, MS4A1, ZBTB32, EIF4EBP2, SOX1, MPL, HMOX1, CLCN3, SPAG5, BIRC6, CLOCK, MCPH1, BID, WTAP, ANGPT1, SLC23A2,
DLL4, TOP3A, ALYREF, NEK9, RAC1, PFKFB4, ACADM, SLC23A1, GRK2, RPL13, MAPKAP1, PTGIS, SLC6A4, USB1, ELANE, CUL5, DRD5, POLDIP3, IFITM1, SUPV3L1, BMP2, PEX5, ANTXR2, MGMT, BUB1B,
ACACA, ATP5F1E, INSIG2, ATF6, PHB2, TMED10, PPP2CA, ARFGAP2, PDGFRB, CEP57, ACAD9, PPP1R13L, CYP7A1, SLC7A2, MSX1, POLL, E2F7, PAPSS1, IL17A, SCN4B, TH, CEP192, RYR3, DISC1, F8,
UNC119, DLC1, INTS4, TLK1, BAIAP2L1, JARID2, FAP, IL18, CUL3, TTC28, MCM10, GSS, CCR3, CRH, HNF1A, PMAIP1, EIF2AK1, AIPL1, CLASP1, CACNA1H, PRKRA, EPOR, GTF3C1, PLK1, THEM4,
ADGRG1, MMP2, POMC, F9, ADH1B, GSTM2, HPBP, TNKS, JUN, PKP4, B4GALT1, GNRH1, MAML2, NUCLEOLIN, PECAM1, RAG2, MAN2C1, PRKCD, IL11, ARRB1, YWHAE, SFTPB, CYP1B1, PPARD, MEIOB,
GPX7, SRF, CD46, THY1, F11, ARHGEF7, PI3, LMNB1, STK39, HOXA10, MTHFD1, NCOR1, PTPRF, TRIP11, SOX9, KYNU, ADA, LIPG, SLC22A4, MED1, UCHL3, TNFRSF10B, DOT1L, ADAM9, TPX2,
VKORC1, KALRN, HSD11B1, BCAM, ANG, STMN1, CYP4A11, ZIC1, MYC, PSG1, FXN, GABBR1, STAT4, CETP, SLC7A5, DYRK1A, VPS33B, XRCC5, ABCB11, HDAC1, EPHX2, SMAD4, SLC17A9, SKP2, CYBA,
TOP3B, PRKCQ, CXCL8, ITGB4, MIR143, ADRA1A, SH3PXD2B, CCND1, FUS, FOXE3, TERF2, ABCA6, SDC1, ICAM1, CYBB, CYB5A, STIM1, STK11, KDR, UHRF2, S100A9, SLC1A2, GCNT1, POLR2E, HIF1A,
CDC20, DNASE1, BASP1, HLA-C, APH1A, MVP, KIR2DL3, BAK1, MAD2L1BP, SENP3, TOPBP1, FOXH1, TET2, NFKB1, LAT, LMF1, IL12B, NFIC, IRAK1, AURKC, SLC12A3, BCL2L1, EGLN3, AMN, TMPRSS6,
CD47, CPEB1, HNRNPAB, IRAK2, KLK1, POC1A, CUL4A, LAMTOR1, ISG15, HEPH, SLC22A5, FANCA, ALPK1, CARD8, TNF, NUP153, SIRT3, FUT1, TFF3, FZD7, TRA, HTR2C, ACE2, FLNA, CDK8,
MIR9-2, ATAD3C, HDGFL3, SERPINA4, MMP13, EIF4E, GRM3, HLA-DRB1, HEXD, CCR5, SOD1, ANLN, IQSEC1, SEC61A1, KIF13A, ING2, DUSP4, QSOX1, C9orf72, CAMP, ENPP2, PPP4C, FANCM, PTK2, HMGB1,
E2F1, ZFYVE26, BAX, PAK1, ACER2, NFIL3, CTH, XYLT1, NAPA, CD209, RNF170, MMP9, EFNA3, TBX3, TTC1, ENPP7, AMACR, SEC24B, NEK8, TFAM, MIR34A, CA4, MIR486-1, ATF3, EFNA5,
ID1, HDAC8, PTPN3, AJAP1, MEN1, CSF2RB, SPDEF, PIK3C3, MTRR, TFF1, DHX29, APOA5, CYP2D6, APOBEC3G, HLA-G, SLC39A7, HDAC7, IPO13, MICU1, BCL2L14, LRRC42, RAD17, APBA1, SP1, SNU13,
PON2, NKX2-5, KMT2C, TSC2, DOK7, SERPINE1, ADAM28, TRIM28, C9, CGA, FDPS, PTBP1, IL12A, NUS1, MC1R, LGALS3, SLN, SLC9B2, MAVS, CHRNE, IRF2, PLAU, SRC, NEU3, CFLAR,
MTERF1, MAP3K5, AXIN2, PRKCI, TFG, DTL, VEGFA, TICAM1, IGF2R, SNCA, NKX2-1, SLC15A1, KLF2, CFTR, SNAI1, DYRK1B, LASP1, HEPACAM, PLAUR, MAP3K7, HDAC3, ESRRA, PRLR, ELAVL1, SNW1,
SCYL2, ADAM8, LLGL1, NOTCH1, TFB2M, DDX25, RREB1, CLSPN, KLF5, WNK1, CASP2, TIE1, POLD3, GZMB, HUWE1, AGXT, FLOT2, BRCA1, CGGBP1, NOL3, CRYAA, PPP1R15A, MASP2, TP63, ITGA5,
GNAI2, RB1, DDX6, TRAF7, NTRK3, PNPT1, IRF3, POU2F1, AGTR1, ARF6, IKZF1, ERCC2, GNPAT, NPAT, TM7SF2, RXFP1, SNX9, KDM6A, RHOB, SLC31A1, TAP2, KIFC1, SNX17, ANXA1, CD14,
NISCH, MPC1, FANCD2, IMPG1, TRAF2, TNFSF10, KLF11, TERF1, TEK, THBS2, THRA, LCN2, LY96, HNRNPU, GATA3, PSMB9, MMP11, MGP, BNIP3, USP28, NRP1, SH2D1A, VAMP8, CASP8AP2, TOP2A,
PDX1, WNK3, RLN2, FCAR, NVL, NCSTN, MAD2L2, SELP, SLC38A2, PRDX2, MFRP, LIF, NFASC, MFN2, HSF1, BBC3, SGCE, NCAPD3, CKAP5, CSF3, AQP3, TYMP, EDNRA, EMILIN1, GP1BA,
LRP5, PPP2R5A, ATAD3B, LIPC, CD81, PPP2R2A, LDHA, NDRG2, KDM5B, GCGR, EP300, MYO7A, SPRED2, PITPNB, ZWINT, PLSCR1, CSF1R, RPL35, IL33, SLC6A14, APOB, THBS1, MIS12, TRPC1, IL24,
CYTH1, CCDC88A, AQP11, TICAM2, SFMBT1, TRAF6, SMG1, WWOX, C1QBP, HGF, FCGR2B, NCOA6, CREM, RBBP8, RACK1, HSP90AB1, HSPA1L, PTEN, AIFM1, CLP1, EEF1A1, BDP1, ERAP1, PRDM16, MCRS1,
MSH2, SOCS2, PTPN11, STX17, MIR29B1, PCNA, MYH9, CKS2, DEFB103B, FURIN, DAB1, H1-2, SLC36A1, NPC1, NUDC, NCF4, WNT2, EDN3, JAK1, GJB2, S100A1, CIB2, ELL, HS1BP3, NMNAT1,
MKNK2, PPFIA1, MYOD1, NDEL1, TACSTD2, FOXP3, SEPTIN11, CDH23, HLA-E, CCR7, BRAF, RTN3, ERVW-1, MIR30A, APCDD1, COL4A2, GADD45B, LGALS1, IKBKB, SMAD1, RGS12, FOXO1, IFNE, IFT46, KLF4,
GCK, FCER1A, EIF2AK4, MAPT, MYO1A, SH3GL1, EDN1, TYK2, GJA3, RAB35, TIMELESS, ACVRL1, DDX39B, SYNE2, NEK7, KIF2C, BTK, CELF1, LAMTOR3, PLK3, KISS1, GOLGA1, KPNB1, SFRP1, ISL1,
CHRNA1, TRPC4, FEN1, BIRC3, ST8SIA1, FGF1, FLG2, IDO1, YY1, EIF2AK2, SOS2, SLC22A2, SYCP3, TSPAN7, PRAF2, RPTOR, GSTT1, TRPC5, CYP11B2, CWC22, RPL7, ALOX15B, TNIK, PDCL3, CITED2,
MERTK, ATXN3, AGAP2, MTA1, XRCC6, S100A8, EWSR1, APOE, STAR, EFNA1, ERCC4, FOXA1, FASTKD3, PSMA6, PRPF6, SEC23A, VIL1, ADIPOQ, ASB9, COA5, APBA3, STRAP, BIRC5, FCN1, DNAAF11,
TADA3, FAAP24, DDIT4, PRKD1, U2AF2, PHOX2B, PI4KA, PTPN1, FOXA2, GSK3A, MRE11, APH1B, HLA-DMA, MBNL1, MIR29A, BACE1, ADAMTS5, MC2R, SCNN1A, MSX2, STAMBP, CAPRIN1, TIAM1, KDM4B, PTH1R,
ATG9A, MYLK, CAMK2B, DGKA, BCAR1, CEBPB, CHEK1, SF3B1, TGFBR1, NUF2, CALCOCO2, PAX6, MIR202, BHMT, NR3C2, GRB2, ESR1, KCNH2, EGR1, CD63, APP, FGF2, SNX1, PAX7, VPS35,
CDKN1A, RIPK3, CYP2C19, HDAC9, PRKAB1, RIOX1, USP7, CYP51A1, G6PC3, KLF10, SCN9A, MKNK1, UFM1, JAK2, RAD50, STEAP4, PRKDC, PEX3, GLRX, MIS18A, WIPF1, CDK11B, KARS1, RHEB, PRDX3,
TPH1, MIR126, LAMTOR2, PPARGC1A, SH3PXD2A, DNM1L, PRMT2, CAT, UCN, CCR6, SMARCB1, CORO1A, FGF20, CHEK2, PSEN1, PIKFYVE, FADD, CDKN2A, TGM1, BMPER, TPBG, XIAP, TAP1, TARDBP, MSTN,
SGTA, SLC8A1, SH3KBP1, GDF2, NR5A2, NDC80, ITM2B, RELA, MADD, MAD2L1, GLP1R, TGS1, ITGAL, CADM1, DBX1, CASP10, NEDD4
